Compound: BMS-433796
Species: Homo sapiens
Database: Probes & Drugs

Targets (6):
- PSENEN (presenilin enhancer, gamma-secretase subunit): cellular pActivity 8.92
- NCSTN (nicastrin): cellular pActivity 8.92
- APH1B (aph-1B gamma-secretase subunit): cellular pActivity 8.92
- PSEN1 (presenilin 1): cellular pActivity 8.92
- APH1A (aph-1A gamma-secretase subunit): cellular pActivity 8.92
- PSEN2 (presenilin 2): cellular pActivity 8.92
